M16.23 Cell cycle
Homo sapiens, BloodGen3 blood transcription modules

Module aggregate: A17
Method: co-expression across 16 blood transcriptome conditions

Genes (75):
CHST2, SPTLC1, DNPEP, MOCS1, CACFD1, DCPH1, CTU1, SLF1, TCHP, PINX1, ALG11, EXOC4, KCNN4, ARID4A, GCNT2, FLYWCH2, WNT16, COPRS, FOXRED2, APOO, HUS1B, HINT3, LOC642236, MRE11, ISYNA1,
EGR3, FZD1, CSHL1, TRIM39, TXLNGY, SMU1, SFXN4, NELFA, PIAS2, PAPOLG, FUS, PSMD11, FMO6P, ADCK5, VPS41, MAP2K7, ZSWIM3, TSPAN17, PGGT1B, GPM6A, FKBP4, NEO1, POLR3F, CSNK1G3, RPS4Y1,
HS.558286, HS.98330, TNFSF8, GOLIM4, MPDU1, SLC68A1, KDM5D, INSYN2A, MED22, ZNF3, CCDC18, RPS4Y2, UTY, NR2C2, LOC728734, IKZF2, C21orf58, GINS3, LIAT1, PAIP1, BMF, IFTAP, PRKY, EIF1AY, CCDC126
